Gene set: cyfluthrin
Species: Homo sapiens
Database: Harmonizome dataset CTD Gene-Chemical Interactions
Description: A carboxylic ester obtained by formal condensation between 3-(2,2-dichloroethenyl)-2,2-dimethylcyclopropanecarboxylic acid and (4-fluoro-3-phenoxyphenyl)(hydroxy)acetonitrile. (Chemical Entities of Biological Interest Ontology, CHEBI_4034)
Link: http://ctdbase.org/detail.go?type=chem&acc=C052570
Set type: chemical
Association: gene-chemical associations by manual literature curation
Measurement: association by literature curation

Genes (19):
- AR (androgen receptor)
- PPP2R3B (protein phosphatase 2 regulatory subunit B''beta)
- HYDIN (HYDIN axonemal central pair apparatus protein)
- BCR (BCR activator of RhoGEF and GTPase)
- CES2 (carboxylesterase 2)
- ESR1 (estrogen receptor 1)
- CAT (catalase)
- SCN1B (sodium voltage-gated channel beta subunit 1)
- CLIP3 (CAP-Gly domain containing linker protein 3)
- NR1I2 (nuclear receptor subfamily 1 group I member 2)
- GSR (glutathione-disulfide reductase)
- CYP2E1 (cytochrome P450 family 2 subfamily E member 1)
- MAPK3 (mitogen-activated protein kinase 3)
- SLC6A14 (solute carrier family 6 member 14)
- SCN3B (sodium voltage-gated channel beta subunit 3)
- SCN10A (sodium voltage-gated channel alpha subunit 10)
- MAPK1 (mitogen-activated protein kinase 1)
- IL6 (interleukin 6)
- SCN3A (sodium voltage-gated channel alpha subunit 3)
